Organism: Homo sapiens
Source: Harmonizome dataset GO Molecular Function Annotations 2023
Set type: molecular function
Association: gene-molecular function associations from curated gene annotations
Measurement: association by literature curation

Genes (21):
ATF2 BRCA2 BRD1 BRPF1 BRPF3 EP300 HAT1 ING3 ING4 JADE1 JADE2 KAT5 KAT6A KAT7 KAT8 MEAF6 MSL3 NAA40 NAA50 NAA60 USP22

Gene list: histone H4 acetyltransferase activity
Catalysis of the reaction: acetyl-CoA + histone H4 = CoA + acetyl-histone H4. (Gene Ontology, GO_0010485)
Link: http://amigo.geneontology.org/amigo/term/GO:0010485
